# NCOA3 (nuclear receptor coactivator 3)

Organism: Homo sapiens
Source: TransmiR v3, literature

Repressed microRNAs (1):
- hsa-mir-27b: C4-2B, ChIP, Luciferase reporter assay; PMID 36127329
